# protein serine pyrophosphorylase activity

Organism: Gallus gallus
Source: Gene Ontology annotations
Aspect: molecular function
Evidence codes: IEA electronic annotation

Catalysis of the reaction: protein phospho-serine + inositol 5-triphosphate pentakisphosphate = protein diphospho-serine + inositol 5-diphosphate pentakisphosphate.

Genes annotated directly (1):
- UAP1 (UDP-N-acetylglucosamine pyrophosphorylase 1): enables, IEA

Identifier: GO:0141090
Parent terms: is a phosphotransferase activity, phosphate group as acceptor
